Organism: Rattus norvegicus
Source: miEAA, GO Annotations indirect mature

microRNAs (2):
- rno-miR-351-3p
- rno-miR-146a-5p

microRNA set: positive regulation of lipopolysaccharide-mediated signaling pathway (GO:0031666)
